Organism: Mus musculus
Source: Mouse Genome Informatics, Mammalian Phenotype annotations of single-gene genotypes

Genes whose perturbation gives this phenotype (2):
- Aldh1a2 (aldehyde dehydrogenase family 1, subfamily A2): Aldh1a2<tm1Dll>/Aldh1a2<tm1Dll> PMID:12563036; Aldh1a2<tm1Dll>/Aldh1a2<tm1Ipc> PMID:12563036
- Wnt5a (WNT family member 5A): Wnt5a<tm1Amc>/Wnt5a<tm1Amc> PMID:12142021

Phenotype: short trachea
reduced length of the tube descending from the larynx and branching into the right and left main bronchi
Identifier: MP:0004550
Parent terms: is a small trachea
